Organism: Homo sapiens
Source: Harmonizome dataset PFOCR Pathway Figure Associations 2024
Set type: pathway
Association: protein-pathway associations extracted from figures in published literature
Measurement: association by literature curation

Genes (8):
APAF1, FADD, ENDOG, DIABLO, BID, BAX, FAS, HTRA2

Gene set: PMC2925066__F1
Major Apoptotic pathways (Pathway Figure Optical Character Recognition, )
Study: PMC2925066
Link: https://pfocr.wikipathways.org/figures/PMC2925066__F1.html
